Organism: Homo sapiens
Source: Gene Ontology annotations
Aspect: molecular function
Evidence codes: IBA biological aspect of ancestor; IDA direct assay; IEA electronic annotation; IPI physical interaction; ISS sequence or structural similarity; NAS non-traceable author statement; TAS traceable author statement

Genes annotated directly (28):
- ACTB (actin beta): enables, IPI with KIF18A PMID:18680169
- AP1AR (adaptor related protein complex 1 associated regulatory protein): enables, IDA PMID:19706427
- AP1G1 (adaptor related protein complex 1 subunit gamma 1): enables, IPI with KIF13A PMID:19841138
- ARHGEF10 (Rho guanine nucleotide exchange factor 10): enables, IPI with KIF3B PMID:19635168
- ATCAY: enables, IPI with KLC1 PMID:19861499
- CIMAP3 (ciliary microtubule associated protein 3): enables, IPI with KIF3A PMID:20643351; IEA
- CLSTN1 (calsyntenin 1): enables, IPI with KLC1 PMID:17332754
- CROCC (ciliary rootlet coiled-coil, rootletin): enables, ISS; IEA
- KIF18B: enables, IPI with KIF2C PMID:21820309
- KIF1B: enables, TAS PMID:10341097
- KIFAP3: enables, IPI with KIF3B PMID:16298999; IPI with KIF3A PMID:16298999; IEA
- KIFBP: enables, IPI with KIF1B PMID:16225668
- KLC2: enables, ISS; IBA
- MAP7D2 (MAP7 domain containing 2): enables, ISS; IEA
- MAPK8IP1 (mitogen-activated protein kinase 8 interacting protein 1): enables, IPI with KLC1 PMID:11238452; IEA
- MAPK8IP2 (mitogen-activated protein kinase 8 interacting protein 2): enables, ISS; IEA
- MAPK8IP3 (mitogen-activated protein kinase 8 interacting protein 3): enables, ISS; IBA
- NEFH (neurofilament heavy chain): enables, TAS PMID:17498690
- NEK6 (NIMA related kinase 6): enables, IPI with KIF11 PMID:19001501
- PLEKHM2 (pleckstrin homology and RUN domain containing M2): enables, IDA PMID:15905402; IBA
- PRC1 (protein regulator of cytokinesis 1): enables, IPI with KIF20A PMID:16431929; IPI with KIF4A PMID:16431929; IPI with KIF23 PMID:16431929
- RAB29 (RAB29, member RAS oncogene family): enables, IPI with KIF3A (occurs in T cell) PMID:26021297
- SACK1D (scaffolding CK1 anchoring protein D): enables, IPI with KIF22 PMID:18485706
- SNCA (synuclein alpha): enables, IPI with UniProtKB:Q2PQA9 PMID:16176937
- SPAG9 (sperm associated antigen 9): enables, IBA; IEA
- SPTBN5 (spectrin beta, non-erythrocytic 5): enables, IDA PMID:23704327
- TOR1A (torsin family 1 member A): enables, IPI with KLC1 PMID:14970196; IBA; IEA
- TTBK2 (tau tubulin kinase 2): enables, IPI with UniProtKB:Q9WV63 (occurs in brain) PMID:26323690

Genes annotated directly: enables, IEA (11):
- DCDC2 (doublecortin domain containing 2)
- DCP1A (decapping mRNA 1A)
- DISC1 (DISC1 scaffold protein)
- KCNA2 (potassium voltage-gated channel subfamily A member 2)
- KCNC1 (potassium voltage-gated channel subfamily C member 1)
- KIF5A
- KTN1 (kinectin 1)
- LRP8 (LDL receptor related protein 8)
- SHTN1 (shootin 1)
- STAU2 (staufen double-stranded RNA binding protein 2)
- TRAK2

Genes annotated directly: enables, IBA (5):
KLC3, KLC4, IFT88, TOR1B, KLC1

Complexes and other annotated entities (1):
- DOP1A-MON2, golgi-endosome traffic complex: enables, NAS PMID:31324769

GO term: kinesin binding
Interacting selectively and non-covalently and stoichiometrically with kinesin, a member of a superfamily of microtubule-based motor proteins that perform force-generating tasks such as organelle transport and chromosome segregation.
Identifier: GO:0019894
Parent terms: is a cytoskeletal protein binding
